autosomal recessive limb-girdle muscular dystrophy type 2E
Homo sapiens, Alliance of Genome Resources disease annotations

An autosomal recessive limb-girdle muscular dystrophy that has material basis in homozygous or compound heterozygous mutation in the gene encoding beta-sarcoglycan (SGCB) on chromosome 4q12.

Identifier: DOID:0110279
Synonyms: autosomal recessive limb-girdle muscular dystrophy 4; beta-sarcoglycan limb-girdle muscular dystrophy; beta-sarcoglycanopathy; LGMD2E; LGMDR4; limb-girdle muscular dystrophy due to beta-sarcoglycan deficiency
Parent terms: is a autosomal recessive limb-girdle muscular dystrophy
Evidence codes: IAGP association of genotype and phenotype; IDA direct assay; IEA electronic annotation

Associated genes (1):
- SGCB (sarcoglycan beta): implicated, IDA PMID:28284983; IAGP | implicated via orthology, IEA based on Sgcb (Mmu)
